Organism: Saccharomyces cerevisiae S288C
Source: Gene Ontology annotations
Aspect: molecular function
Evidence codes: IBA biological aspect of ancestor; IDA direct assay; IEA electronic annotation; IMP mutant phenotype; NAS non-traceable author statement; RCA reviewed computational analysis

Genes annotated directly (2):
- GCV2 (glycine decarboxylase subunit P): enables, IDA PMID:320197; IDA PMID:8830251; IEA; IBA; 1 more
- LPD1 (dihydrolipoyl dehydrogenase): enables, IMP PMID:7498764

Complexes and other annotated entities (1):
- Glycine decarboxylase multienzyme complex: enables, NAS PMID:8830251; RCA (part of chorismate metabolic process; occurs in cytosol; has input glycine zwitterion; has input NAD(1-); has output carbon dioxide); RCA (part of tetrahydrofolate interconversion; occurs in cytosol; has input glycine zwitterion; has input NAD(1-); has output carbon dioxide); RCA (part of folic acid metabolic process; occurs in mitochondrion; has input glycine zwitterion; has input NAD(1-); has input tetrahydrofolate)

GO term: glycine dehydrogenase (decarboxylating) activity
Catalysis of the reaction: N(6)-[(R)-lipoyl]-L-lysyl-[glycine-cleavage complex H protein] + glycine + H+ = N(6)-[(R)-S(8)-aminomethyldihydrolipoyl]-L-lysyl-[glycine-cleavage complex H protein] + CO2.
Identifier: GO:0004375
Parent terms: is a oxidoreductase activity, acting on the CH-NH2 group of donors, disulfide as acceptor
